RFC4
Homo sapiens, miEAA, NPInter mature

microRNAs (7):
- hsa-miR-18a-3p
- hsa-miR-1250-5p
- hsa-miR-3140-3p
- hsa-miR-302b-3p
- hsa-miR-548m
- hsa-miR-18b-3p
- hsa-miR-764
